GO term: choline dehydrogenase activity
Species: Gallus gallus
Database: Gene Ontology annotations
Description: Catalysis of the reaction: A + choline = AH(2) + betaine aldehyde.
Identifier: GO:0008812
Parent terms: is a oxidoreductase activity, acting on CH-OH group of donors
Aspect: molecular function
Evidence codes: IBA biological aspect of ancestor; IEA electronic annotation

Genes annotated directly (1):
- CHDH (choline dehydrogenase): enables, IEA; IBA
